PARD3
Homo sapiens, miEAA, miRTarBase mature

microRNAs (66):
hsa-miR-5001-3p, hsa-miR-520g-3p, hsa-miR-4791, hsa-miR-150-5p, hsa-miR-6796-3p, hsa-miR-218-5p, hsa-miR-1343-3p, hsa-miR-512-3p, hsa-miR-93-5p, hsa-miR-4503, hsa-miR-6791-3p, hsa-miR-186-3p, hsa-miR-106b-5p, hsa-miR-7151-3p, hsa-miR-3116, hsa-miR-520b-3p, hsa-miR-1261, hsa-miR-129-5p, hsa-miR-17-5p, hsa-miR-6829-3p, hsa-miR-766-3p, hsa-miR-302a-3p, hsa-miR-8068, hsa-miR-520d-3p, hsa-miR-520e-3p,
hsa-miR-302e, hsa-miR-3201, hsa-miR-4438, hsa-miR-6504-3p, hsa-miR-5004-3p, hsa-miR-619-5p, hsa-miR-20a-5p, hsa-miR-520a-3p, hsa-miR-93-3p, hsa-miR-526b-3p, hsa-miR-6778-3p, hsa-miR-4731-5p, hsa-miR-372-3p, hsa-miR-6742-3p, hsa-miR-373-3p, hsa-miR-6839-3p, hsa-miR-629-5p, hsa-miR-6836-3p, hsa-miR-3194-3p, hsa-miR-6792-5p, hsa-miR-939-3p, hsa-miR-106a-5p, hsa-miR-7158-5p, hsa-miR-5089-5p, hsa-miR-302b-3p,
hsa-miR-6852-5p, hsa-miR-661, hsa-miR-520h, hsa-miR-520c-3p, hsa-miR-302c-3p, hsa-miR-6783-3p, hsa-miR-20b-5p, hsa-miR-519d-3p, hsa-miR-483-3p, hsa-miR-5589-5p, hsa-miR-302d-3p, hsa-miR-6506-5p, hsa-miR-7850-5p, hsa-miR-660-3p, hsa-miR-6747-3p, hsa-miR-2861
